Organism: Candida parapsilosis CDC317
Source: Gene Ontology annotations
Aspect: molecular function
Evidence codes: IEA electronic annotation

Genes annotated directly: enables, IEA (17):
- CPAR2_300860 (uncharacterized protein)
- CPAR2_803830 (uncharacterized protein)
- CPAR2_603310 (uncharacterized protein)
- BEM3 (Bem3p)
- CPAR2_206920 (uncharacterized protein)
- CPAR2_501200 (sorting nexin 1)
- CPAR2_303170 (uncharacterized protein)
- BEM1 (phosphatidylinositol-3-phosphate-binding protein)
- HSE1 (ESCRT-0 subunit protein)
- SNX4 (Snx4p)
- CPAR2_802730 (uncharacterized protein)
- PLD1 (phospholipase D)
- VPS17 (retromer subunit)
- CPAR2_403910 (uncharacterized protein)
- CPAR2_405980 (uncharacterized protein)
- VPS27 (ESCRT-0 subunit protein)
- GGA2

GO term: phosphatidylinositol binding
Binding to an inositol-containing glycerophospholipid, i.e. phosphatidylinositol (PtdIns) and its phosphorylated derivatives.
Identifier: GO:0035091
Synonyms: phosphoinositide binding
Parent terms: is a anion binding
